isocitrate metabolic process
Mus musculus, Gene Ontology annotations

The chemical reactions and pathways involving isocitrate, the anion of isocitric acid, 1-hydroxy-1,2,3-propanetricarboxylic acid. Isocitrate is an important intermediate in the TCA cycle and the glycoxylate cycle.

Identifier: GO:0006102
Synonyms: isocitrate metabolism
Parent terms: is a tricarboxylic acid metabolic process; is a secondary alcohol metabolic process
Aspect: biological process
Evidence codes: IBA biological aspect of ancestor; IEA electronic annotation; ISO sequence orthology; ISS sequence or structural similarity

Genes annotated directly (7):
- 4933405O20Rik (RIKEN cDNA 4933405O20 gene): involved in, IBA
- Aco2 (aconitase 2, mitochondrial): involved in, ISO
- Idh1 (isocitrate dehydrogenase 1 (NADP+), soluble): involved in, IEA; ISS; IBA; ISO
- Idh2 (isocitrate dehydrogenase 2 (NADP+), mitochondrial): involved in, IEA; ISS; IBA
- Idh3a (isocitrate dehydrogenase 3 (NAD+) alpha): involved in, IBA
- Idh3b (isocitrate dehydrogenase 3 (NAD+) beta): involved in, IBA
- Idh3g (isocitrate dehydrogenase 3 (NAD+), gamma): involved in, ISS; IBA
